GO term: ADP biosynthetic process
Species: Candida albicans SC5314
Database: Gene Ontology annotations
Description: The chemical reactions and pathways resulting in the formation of ADP, adenosine 5'-diphosphate.
Identifier: GO:0006172
Synonyms: ADP anabolism; ADP biosynthesis; ADP formation; ADP synthesis
Parent terms: is a purine ribonucleotide biosynthetic process; is a purine ribonucleoside diphosphate biosynthetic process; is a ADP metabolic process
Aspect: biological process
Evidence codes: IBA biological aspect of ancestor

Genes annotated directly (1):
- ADK1 (adenylate kinase): involved in, IBA
